Organism: Homo sapiens
Source: miEAA, TAM Function precursor

microRNAs (15):
hsa-mir-33b, hsa-mir-378f, hsa-mir-378b, hsa-mir-486-1, hsa-mir-378c, hsa-mir-27a, hsa-mir-378e, hsa-mir-378a, hsa-mir-216a, hsa-mir-27b, hsa-mir-33a, hsa-mir-206, hsa-mir-613, hsa-mir-378g, hsa-mir-486-2

microRNA set: Cholesterol Efflux
